CREBBP (CREB binding lysine acetyltransferase)
Homo sapiens, TransmiR v3, ChIP-seq

Level 1: binding at a predicted promoter (392):
hsa-mir-4308 hsa-mir-4681 hsa-mir-376a-2 hsa-mir-24-1 hsa-mir-300 hsa-mir-3926-1 hsa-mir-132 hsa-mir-7978 hsa-mir-4276 hsa-mir-5004 hsa-mir-7974 hsa-mir-758 hsa-mir-6777 hsa-mir-3143 hsa-mir-1231 hsa-mir-6883 hsa-mir-3185 hsa-mir-3919 hsa-mir-6810 hsa-mir-548o hsa-mir-550b-2 hsa-mir-411 hsa-mir-1245b hsa-mir-548at hsa-mir-3159
hsa-mir-4492 hsa-mir-1237 hsa-mir-6510 hsa-mir-330 hsa-mir-1910 hsa-mir-3180-2 hsa-mir-654 hsa-mir-212 hsa-mir-4708 hsa-mir-4712 hsa-mir-2355 hsa-mir-3944 hsa-mir-645 hsa-mir-6129 hsa-mir-1284 hsa-mir-1184-3 hsa-mir-23b hsa-mir-6800 hsa-mir-4659b hsa-mir-6513 hsa-mir-320e hsa-mir-5010 hsa-mir-4442 hsa-mir-554 hsa-mir-5087
hsa-mir-5188 hsa-mir-10396a hsa-mir-3180-5 hsa-mir-6753 hsa-mir-10395 hsa-mir-3908 hsa-mir-4672 hsa-mir-1199 hsa-mir-181d hsa-mir-6090 hsa-mir-376b hsa-mir-12127 hsa-mir-6080 hsa-mir-4648 hsa-mir-548au hsa-mir-4526 hsa-mir-4638 hsa-mir-4784 hsa-mir-6823 hsa-mir-8075 hsa-mir-4282 hsa-mir-3188 hsa-mir-329-2 hsa-mir-378i hsa-mir-6770-2
hsa-mir-107 hsa-mir-4443 hsa-mir-101-1 hsa-mir-12130 hsa-mir-3150b hsa-mir-1258 hsa-mir-6808 hsa-mir-4669 hsa-mir-29c hsa-mir-4289 hsa-mir-9902-2 hsa-mir-8083 hsa-mir-12122 hsa-mir-3609 hsa-mir-12135 hsa-mir-141 hsa-mir-6859-2 hsa-mir-5194 hsa-mir-4496 hsa-mir-1184-2 hsa-mir-6132 hsa-mir-6722 hsa-mir-5195 hsa-mir-1193 hsa-mir-379
hsa-mir-3912 hsa-mir-153-2 hsa-mir-3183 hsa-mir-543 hsa-mir-5196 hsa-mir-24-2 hsa-mir-151a hsa-mir-4537 hsa-mir-3679 hsa-mir-4486 hsa-mir-6721 hsa-mir-6529 hsa-mir-494 hsa-mir-12117 hsa-mir-4439 hsa-mir-4662b hsa-mir-7114 hsa-mir-3180-1 hsa-mir-26b hsa-mir-6822 hsa-mir-4429 hsa-mir-4505 hsa-mir-7848 hsa-mir-6842 hsa-mir-6724-2
hsa-mir-8063 hsa-mir-5689 hsa-mir-1185-1 hsa-mir-4489 hsa-mir-484 hsa-mir-1288 hsa-mir-125b-1 hsa-mir-4260 hsa-mir-5584 hsa-mir-380 hsa-mir-1827 hsa-mir-1293 hsa-mir-2276 hsa-mir-3925 hsa-mir-3688-2 hsa-mir-3151 hsa-mir-4640 hsa-mir-2467 hsa-mir-508 hsa-mir-5707 hsa-mir-7852 hsa-mir-3934 hsa-mir-204 hsa-mir-6764 hsa-mir-3913-1
hsa-mir-4736 hsa-mir-4531 hsa-mir-200c hsa-mir-4522 hsa-mir-5787 hsa-mir-4710 hsa-mir-4437 hsa-mir-7845 hsa-mir-3619 hsa-mir-7-3 hsa-mir-6735 hsa-mir-5093 hsa-mir-3190 hsa-mir-3193 hsa-mir-4757 hsa-mir-3648-1 hsa-mir-6830 hsa-mir-4696 hsa-mir-27a hsa-mir-548aa-2 hsa-mir-6730 hsa-mir-6889 hsa-mir-6731 hsa-mir-3665 hsa-mir-28
hsa-mir-1302-9 hsa-mir-568 hsa-mir-376c hsa-mir-3691 hsa-mir-1184-1 hsa-mir-661 hsa-mir-1972-1 hsa-mir-629 hsa-mir-4285 hsa-mir-4687 hsa-mir-3648-2 hsa-mir-3180-4 hsa-mir-12136 hsa-mir-33b hsa-mir-4690 hsa-mir-1538 hsa-mir-197 hsa-mir-4256 hsa-mir-5684 hsa-mir-5571 hsa-mir-4540 hsa-mir-548ac hsa-mir-5190 hsa-mir-146b hsa-mir-650
hsa-mir-3168 hsa-mir-3197 hsa-mir-10525 hsa-mir-142 hsa-mir-6716 hsa-mir-3920 hsa-mir-4706 hsa-mir-7973-2 hsa-mir-4487 hsa-mir-6075 hsa-mir-10526 hsa-mir-4530 hsa-mir-4793 hsa-mir-595 hsa-mir-6796 hsa-mir-3675 hsa-mir-4722 hsa-mir-3605 hsa-mir-4767 hsa-mir-8082 hsa-mir-3671 hsa-mir-11401 hsa-mir-607 hsa-mir-1225 hsa-mir-3945
hsa-mir-4497 hsa-mir-4539 hsa-mir-203b hsa-mir-4420 hsa-mir-6726 hsa-mir-10401 hsa-mir-663a hsa-mir-7152 hsa-mir-93 hsa-mir-5694 hsa-mir-5579 hsa-mir-22 hsa-mir-6791 hsa-mir-759 hsa-mir-7856 hsa-mir-4711 hsa-mir-4520-2 hsa-mir-4671 hsa-mir-6762 hsa-mir-4324 hsa-mir-129-2 hsa-mir-10397 hsa-mir-4281 hsa-mir-6076 hsa-mir-6124
hsa-mir-6724-4 hsa-mir-4746 hsa-mir-3674 hsa-mir-495 hsa-mir-9986 hsa-mir-6826 hsa-mir-492 hsa-mir-3124 hsa-mir-4292 hsa-mir-3661 hsa-mir-6863 hsa-mir-4465 hsa-mir-4427 hsa-mir-4663 hsa-mir-548f-3 hsa-mir-12115 hsa-mir-12132 hsa-mir-4441 hsa-mir-10396b hsa-mir-329-1 hsa-mir-548p hsa-mir-8065 hsa-mir-25 hsa-mir-6736 hsa-mir-12119
hsa-mir-4425 hsa-mir-376a-1 hsa-mir-548s hsa-mir-181c hsa-mir-5696 hsa-mir-3162 hsa-mir-4516 hsa-mir-1243 hsa-mir-3202-2 hsa-mir-548j hsa-mir-3913-2 hsa-mir-4751 hsa-mir-4796 hsa-mir-8089 hsa-mir-1302-3 hsa-mir-548h-2 hsa-mir-6774 hsa-mir-1302-10 hsa-mir-106b hsa-mir-3678 hsa-mir-4725 hsa-mir-548z hsa-mir-4764 hsa-mir-4440 hsa-mir-3921
hsa-mir-3650 hsa-mir-378e hsa-mir-3927 hsa-mir-12133 hsa-mir-548bb hsa-mir-9-2 hsa-mir-8078 hsa-mir-3163 hsa-mir-4788 hsa-mir-4298 hsa-mir-1470 hsa-mir-6829 hsa-mir-1197 hsa-mir-299 hsa-mir-9903 hsa-mir-8059 hsa-mir-670 hsa-mir-5698 hsa-mir-2861 hsa-mir-6506 hsa-mir-766 hsa-mir-5693 hsa-mir-4803 hsa-mir-6835 hsa-mir-4311
hsa-mir-626 hsa-mir-4317 hsa-mir-4513 hsa-mir-27b hsa-mir-6882 hsa-mir-323a hsa-mir-10392 hsa-mir-6511a-2 hsa-mir-4686 hsa-mir-550b-1 hsa-mir-3198-1 hsa-mir-582 hsa-mir-708 hsa-mir-1843 hsa-mir-4507 hsa-mir-6724-1 hsa-mir-4737 hsa-mir-4508 hsa-mir-3156-3 hsa-mir-564 hsa-mir-4802 hsa-mir-5690 hsa-mir-3145 hsa-mir-4804 hsa-mir-3943
hsa-mir-5700 hsa-mir-4476 hsa-mir-9-3 hsa-mir-6127 hsa-mir-6880 hsa-mir-12128 hsa-mir-649 hsa-mir-4323 hsa-mir-12121 hsa-mir-4655 hsa-mir-4800 hsa-mir-29b-2 hsa-mir-4538 hsa-mir-6773 hsa-mir-760 hsa-mir-499a hsa-mir-4254 hsa-mir-3173 hsa-mir-6724-3 hsa-mir-320b-1 hsa-mir-4279 hsa-mir-3180-3 hsa-mir-23a hsa-mir-5191 hsa-mir-6081
hsa-mir-6761 hsa-mir-3621 hsa-mir-4514 hsa-mir-3147 hsa-mir-3960 hsa-mir-4698 hsa-mir-365b hsa-mir-4310 hsa-mir-4645 hsa-mir-1248 hsa-mir-1302-2 hsa-mir-7850 hsa-mir-1537 hsa-mir-1273h hsa-mir-11399 hsa-mir-615 hsa-mir-7160

Level 2: binding at a promoter supported by high-throughput data (418):
hsa-let-7a-1, hsa-let-7a-2, hsa-let-7a-3, hsa-let-7b, hsa-let-7d, hsa-let-7f-1, hsa-let-7f-2, hsa-let-7i, hsa-mir-100, hsa-mir-103a-1, hsa-mir-1182, hsa-mir-1200, hsa-mir-1226, hsa-mir-1236, hsa-mir-1244-1, hsa-mir-1254-1, hsa-mir-1255b-2, hsa-mir-1256, hsa-mir-1273c, hsa-mir-1273d, hsa-mir-1278, hsa-mir-128-1, hsa-mir-1281, hsa-mir-1282, hsa-mir-1289-1,
hsa-mir-1291, hsa-mir-1292, hsa-mir-1294, hsa-mir-1296, hsa-mir-1302-11, hsa-mir-1302-4, hsa-mir-1306, hsa-mir-1307, hsa-mir-1322, hsa-mir-1343, hsa-mir-135b, hsa-mir-146a, hsa-mir-148b, hsa-mir-149, hsa-mir-1539, hsa-mir-15a, hsa-mir-15b, hsa-mir-16-1, hsa-mir-16-2, hsa-mir-17, hsa-mir-182, hsa-mir-1825, hsa-mir-183, hsa-mir-186, hsa-mir-18a,
hsa-mir-1909, hsa-mir-191, hsa-mir-1913, hsa-mir-1914, hsa-mir-193b, hsa-mir-196a-1, hsa-mir-1976, hsa-mir-19a, hsa-mir-19b-1, hsa-mir-203a, hsa-mir-20a, hsa-mir-21, hsa-mir-210, hsa-mir-2116, hsa-mir-218-1, hsa-mir-223, hsa-mir-2277, hsa-mir-2278, hsa-mir-26a-2, hsa-mir-2909, hsa-mir-301a, hsa-mir-3064, hsa-mir-30b, hsa-mir-30c-1, hsa-mir-30d,
hsa-mir-30e, hsa-mir-3115, hsa-mir-3116-1, hsa-mir-3120, hsa-mir-3121, hsa-mir-3127, hsa-mir-3128, hsa-mir-3130-2, hsa-mir-3133, hsa-mir-3135a, hsa-mir-3136, hsa-mir-3138, hsa-mir-3140, hsa-mir-3142, hsa-mir-3150a, hsa-mir-3153, hsa-mir-3155a, hsa-mir-3157, hsa-mir-3158-1, hsa-mir-3164, hsa-mir-3165, hsa-mir-3170, hsa-mir-3176, hsa-mir-3177, hsa-mir-3181,
hsa-mir-3191, hsa-mir-3192, hsa-mir-3198-2, hsa-mir-3199-2, hsa-mir-32, hsa-mir-320a, hsa-mir-320b-2, hsa-mir-324, hsa-mir-33a, hsa-mir-340, hsa-mir-3607, hsa-mir-3610, hsa-mir-3613, hsa-mir-3614, hsa-mir-3618, hsa-mir-3620, hsa-mir-3651, hsa-mir-3652, hsa-mir-3654, hsa-mir-3655, hsa-mir-3656, hsa-mir-3657, hsa-mir-3658, hsa-mir-365a, hsa-mir-3667,
hsa-mir-3677, hsa-mir-3680-1, hsa-mir-3680-2, hsa-mir-3684, hsa-mir-3692, hsa-mir-3909, hsa-mir-3917, hsa-mir-3922, hsa-mir-3936, hsa-mir-3939, hsa-mir-3941, hsa-mir-3942, hsa-mir-3973, hsa-mir-425, hsa-mir-4259, hsa-mir-4263, hsa-mir-4293, hsa-mir-4295, hsa-mir-4306, hsa-mir-4307, hsa-mir-4315-1, hsa-mir-4315-2, hsa-mir-4320, hsa-mir-4326, hsa-mir-4422,
hsa-mir-4424, hsa-mir-4428, hsa-mir-4432, hsa-mir-4434, hsa-mir-4435-1, hsa-mir-4435-2, hsa-mir-4438, hsa-mir-4444-1, hsa-mir-4448, hsa-mir-4449, hsa-mir-4451, hsa-mir-4452, hsa-mir-4453, hsa-mir-4457, hsa-mir-4458, hsa-mir-4459, hsa-mir-4461, hsa-mir-4467, hsa-mir-4469, hsa-mir-4470, hsa-mir-4480, hsa-mir-4485, hsa-mir-4498, hsa-mir-4500, hsa-mir-4506,
hsa-mir-4511, hsa-mir-4515, hsa-mir-4518, hsa-mir-4519, hsa-mir-4523, hsa-mir-4529, hsa-mir-454, hsa-mir-4633, hsa-mir-4637, hsa-mir-4639, hsa-mir-4641, hsa-mir-4642, hsa-mir-4644, hsa-mir-4646, hsa-mir-4651, hsa-mir-4653, hsa-mir-4654, hsa-mir-4657, hsa-mir-4664, hsa-mir-4666a, hsa-mir-4668, hsa-mir-4676, hsa-mir-4677, hsa-mir-4680, hsa-mir-4685,
hsa-mir-4688, hsa-mir-4720, hsa-mir-4721, hsa-mir-4723, hsa-mir-4727, hsa-mir-4729, hsa-mir-4730, hsa-mir-4733, hsa-mir-4738, hsa-mir-4742, hsa-mir-4745, hsa-mir-4748, hsa-mir-4750, hsa-mir-4753, hsa-mir-4755, hsa-mir-4756, hsa-mir-4761, hsa-mir-4762, hsa-mir-4763, hsa-mir-4769, hsa-mir-4771-2, hsa-mir-4773-1, hsa-mir-4774, hsa-mir-4775, hsa-mir-4779,
hsa-mir-4781, hsa-mir-4782, hsa-mir-4786, hsa-mir-4797, hsa-mir-5000, hsa-mir-5001, hsa-mir-5009, hsa-mir-5047, hsa-mir-5088, hsa-mir-5089, hsa-mir-5090, hsa-mir-5091, hsa-mir-5094, hsa-mir-5096, hsa-mir-548a-3, hsa-mir-548ar, hsa-mir-548aw, hsa-mir-548b, hsa-mir-548d-1, hsa-mir-548e, hsa-mir-548n, hsa-mir-548o-2, hsa-mir-548u, hsa-mir-548v, hsa-mir-550a-1,
hsa-mir-550a-2, hsa-mir-550a-3, hsa-mir-551b, hsa-mir-553, hsa-mir-555, hsa-mir-556, hsa-mir-5572, hsa-mir-558, hsa-mir-5585, hsa-mir-5587, hsa-mir-5692b, hsa-mir-5697, hsa-mir-5706, hsa-mir-580, hsa-mir-581, hsa-mir-583, hsa-mir-584, hsa-mir-586, hsa-mir-589, hsa-mir-590, hsa-mir-591, hsa-mir-593, hsa-mir-597, hsa-mir-598, hsa-mir-6070,
hsa-mir-6079, hsa-mir-6084, hsa-mir-609, hsa-mir-612, hsa-mir-6125, hsa-mir-613, hsa-mir-616, hsa-mir-619, hsa-mir-620, hsa-mir-621, hsa-mir-623, hsa-mir-625, hsa-mir-628, hsa-mir-630, hsa-mir-635, hsa-mir-636, hsa-mir-638, hsa-mir-640, hsa-mir-641, hsa-mir-642a, hsa-mir-647, hsa-mir-648, hsa-mir-6501, hsa-mir-6504, hsa-mir-6505,
hsa-mir-6508, hsa-mir-6511a-1, hsa-mir-6511b-1, hsa-mir-6511b-2, hsa-mir-6512, hsa-mir-6514, hsa-mir-6515, hsa-mir-6516, hsa-mir-664a, hsa-mir-6719, hsa-mir-6723, hsa-mir-6728, hsa-mir-6732, hsa-mir-6737, hsa-mir-6738, hsa-mir-6739, hsa-mir-6740, hsa-mir-6743, hsa-mir-6746, hsa-mir-6747, hsa-mir-6749, hsa-mir-6750, hsa-mir-6751, hsa-mir-6755, hsa-mir-6758,
hsa-mir-6759, hsa-mir-6763, hsa-mir-6766, hsa-mir-6769a, hsa-mir-6770-1, hsa-mir-6770-3, hsa-mir-6771, hsa-mir-6772, hsa-mir-6775, hsa-mir-6776, hsa-mir-6779, hsa-mir-6780a, hsa-mir-6783, hsa-mir-6785, hsa-mir-6786, hsa-mir-6793, hsa-mir-6797, hsa-mir-6798, hsa-mir-6802, hsa-mir-6803, hsa-mir-6804, hsa-mir-6805, hsa-mir-6807, hsa-mir-6816, hsa-mir-6818,
hsa-mir-6819, hsa-mir-6821, hsa-mir-6824, hsa-mir-6825, hsa-mir-6827, hsa-mir-6831, hsa-mir-6832, hsa-mir-6833, hsa-mir-6834, hsa-mir-6836, hsa-mir-6840, hsa-mir-6844, hsa-mir-6847, hsa-mir-6850, hsa-mir-6851, hsa-mir-6852, hsa-mir-6853, hsa-mir-6854, hsa-mir-6856, hsa-mir-6859-1, hsa-mir-6859-3, hsa-mir-6866, hsa-mir-6869, hsa-mir-6871, hsa-mir-6873,
hsa-mir-6874, hsa-mir-6877, hsa-mir-6878, hsa-mir-6879, hsa-mir-6886, hsa-mir-6888, hsa-mir-6892, hsa-mir-7-1, hsa-mir-7106, hsa-mir-7109, hsa-mir-7111, hsa-mir-7161, hsa-mir-744, hsa-mir-761, hsa-mir-762, hsa-mir-765, hsa-mir-7705, hsa-mir-7706, hsa-mir-7847, hsa-mir-7854, hsa-mir-7976, hsa-mir-8064, hsa-mir-8072, hsa-mir-8077, hsa-mir-8085,
hsa-mir-8086, hsa-mir-877, hsa-mir-921, hsa-mir-922, hsa-mir-92a-1, hsa-mir-92b, hsa-mir-933, hsa-mir-937, hsa-mir-940, hsa-mir-941-1, hsa-mir-941-2, hsa-mir-941-3, hsa-mir-941-4, hsa-mir-941-5, hsa-mir-943, hsa-mir-95, hsa-mir-96, hsa-mir-98
